Set: OAW42
Species: Homo sapiens
Database: Harmonizome dataset Achilles Cell Line Gene Essentiality Profiles
Description: disease: cystoadenocarcinoma (Cell Line Ontology, CLO_0008229)
Set type: cell line
Association: gene-cell line associations by sensitivity of cell line to gene knockdown
Measurement: relative cell proliferation

Increased fitness (278):
SEC23A PCDHB5 TAS2R4 NOX4 SLC4A2 INMT PRKACA CHN2 PREPL NTAN1 PLXNA3 ARG1 PCDHGA2 MICU1 MMP28 DELEC1 LANCL2 SLC39A13 GNA11 PIK3R5 CDH3 TRPM4 SETBP1 SCO2 DDAH1
RNF39 ANOS1 ARL3 TUSC1 EXOC2 ADAMTS6 PACSIN1 SRM CRLF3 EPB41L1 BAZ2B PDCD1LG2 DLL3 FGD5 PARP16 IGF2R LEFTY1 RBP2 PTGER3 KRT19 RCSD1 IRF2BP2 MAN1A1 PEBP1 CLIC2
PDCD4 MTNR1B NELL1 SLC30A9 CCL25 ERF LY75 PSEN2 CST4 CABP1 CD3G UHRF2 NMNAT3 PDK2 ZNF479 GSK3A NKIRAS2 GTF2A2 TMPO ARL13B CALU ADD1 MMP26 KRT24 KLHL4
FARS2 ICMT IRGC MGAT3 L3MBTL1 CLPB PLXNA1 ZNF707 EPHA4 SCN11A GALNT7 F2 IRAG2 ARHGEF4 GPAT4 SFTPB DLAT ATP2A2 SP8 TBC1D2B TRIB3 PDAP1 TNFAIP8L2-SCNM1 KLF10 BACH2
SYT15 TTC23 PRSS48 OTUD7B PSIP1 AADAC PTPRF PEX5 ZNF672 AANAT ARSJ ZNF496 CSF3R PAN2 KAT7 ARHGAP35 MYNN HOXB8 IRF4 ANXA1 MRPL37 ZNF684 PLA2G2E SLC25A33 CASP7
PPFIBP1 ABHD11 AQP3 PRPF6 SLCO4A1 MAP3K15 PLSCR1 UBA52 FDX1 ITGA2B CELSR1 WDR54 S100B DCLRE1B RPGRIP1 OTUD7A YWHAB SERHL MTMR14 HAND2 NOTCH1 SENP8 ZNF57 AP3M2 LUC7L2
UQCRC2 MC3R OR2S2 ZNF579 KCNIP4 IRF2BP1 PDHA2 RBBP6 FETUB LRP6 WNT2B OR1S2 OR5AU1 PLOD3 ABCC3 MFHAS1 GLUD2 DLG4 CRYBB1 MBD6 CCL21 CDC37 TLE1 SYNRG EFEMP1
CLEC3B HNRNPH1 LRP12 RBMS1 AIFM1 OTUB2 PDE6B GRIK3 TAS2R10 CALML3 PIN1 LOXL4 SLC39A7 HBG1 TWF2 SKAP1 PLSCR3 ARSB PDGFRA ZWILCH TRAF4 AP1S2 CALM2 RHBDL1 SULT4A1
GATA4 CACNA2D1 ZNF345 UQCRC1 PPP4R1L HSPA9 PDLIM5 SLC25A27 PDHA1 ENTPD3 KCNJ15 CD99 SEMA6A ZNF585A THOC7 PNLIPRP1 PIK3C2G USP6 EMD PAICS TSC22D3 SLC26A2 MCTP1 ZCCHC3 CYP3A4
DBN1 DRAP1 OR2G2 ALKBH7 AADAT LMNB1 PAQR4 CD47 CX3CL1 CPT1B SLC12A2 ARPC1A TCEA3 RNF13 PMS2 ZNF141 TFPI ARID1A RAB40B CDH7 ABHD10 SPTBN4 FBXO17 ZSCAN5A DYNLL1
SSX8P EBAG9 CDC14C CD151 CBLIF TULP3 HSPA4 ADAMTS18 F3 TRIM62 OR8A1 PSMA8 ABHD16B RAB6B CYC1 ITGA6 NLGN1 KAT2B PEG3 KIR3DL2 AMDHD1 ERG ALG13 SELE LPA
AGAP5 TIMM8A RIOK1

Decreased fitness (297):
MDH1B, VRK3, TNIP1, STK38L, CASP8, LHX8, EWSR1, GPR135, CCNDBP1, SNX15, PRKCI, KPNA3, PHKG2, AQR, HABP2, PISD, CASP2, RAN, PTP4A2, ZNF454, ZNF407, CSF2RA, ZNF250, SERPINB2, SREBF2,
ADAM29, MAGI1, ARID1B, RAB14, PEX3, BRIP1, ZNF813, ZNF701, LPAR2, ZNF525, OLFM1, KDM5D, RASSF2, TIGD6, ST6GALNAC2, ZNF143, PGAP1, MAT1A, NEK2, NR6A1, NFATC2, SNAPC3, ATP1A4, ZNF426, DHX36,
CDKL4, PURA, CREG1, SPTAN1, GIPR, ZNF460, DLG5, SLC5A11, SCN5A, OR7C2, FCGR2B, FAT2, PPWD1, ZNF845, AFG3L1P, EIF4E, CHD1, DNAJC10, MAST4, ELP1, ETFDH, FGFR3, ZNF468, SHOX2, CLEC2D,
LRSAM1, ZNF702P, PLAGL2, EGLN1, TSG101, SCAP, ATP5F1C, CBX4, NRIP1, TSPO, NUP214, SIRPA, FAF1, UBQLNL, LEO1, TIPE2, C5AR1, MELTF, POLR2A, GPR78, CTSD, SSB, PRSS2, GREB1, SRPK1,
UPF1, NR5A1, UBE2D2, VPS29, EHBP1, PLA2G3, NCOA3, HMGN2, RGS17, SORCS3, RAD23A, DDX47, NT5C2, RPS6KB1, SRSF8, ARHGEF2, CDX4, PSMD7, DHX37, KDM1A, PPP1R8, MAPK14, HSD17B12, UTP4, H3C10,
ALPG, PLIN3, WBP11, PLOD1, CLCA1, AKR7L, EXOSC8, ADAM21, SHOX, GOLGA4, FCGR2C, OAZ1, PTPRCAP, RPL6, TRAPPC8, ADGRF5, UBE2J1, POLR2I, SPNS1, PAPOLA, S1PR3, VCP, KAT8, CXCR2, WWOX,
CASR, PSMB7, HOMEZ, DMBX1, MXRA5, TRIM63, PHACTR1, PRF1, ST8SIA1, KRT75, WTAP, CTSG, IL36A, HSD17B1, CCNA2, IL13, VIM, NECTIN4, ZBTB45, TMLHE, GLIS1, CHD8, NQO2, PLEKHA5, SPTLC2,
MAN1A2, POU2F3, RBX1, NUP107, RAB11FIP5, CTNNBL1, RABGGTA, CARD14, ADSS1, DAG1, GJA1, CTSA, RPS3, PAK2, ABAT, METRN, MMP2, BAG1, ONECUT2, SF3B3, RPS6, RRN3, CHFR, BMP3, SRPRA,
EXOSC1, AKR7A3, DERA, SLCO1B7, RPS25, EPHA8, TIPRL, ZNF22, SF3A3, EIF2B1, BCCIP, USP2, TARBP1, MFSD11, PRPSAP2, HDAC1, TRAF3, RPS15A, NUP98, KRT7, GMPS, CPB1, UNC5C, APAF1, HNRNPA1L2,
IL1RAP, AKR1D1, ADCK1, CTSB, GK2, NDUFA8, GNS, POLR2D, HLX, MGAT1, HSD3BP4, PKHD1, SNAPC1, MAP3K2, DCTN1, SLC36A1, CXCL11, MELK, HUNK, MST1R, ZNF236, PPIL1, PRDM2, SKI, ABCB11,
FOXB1, HNRNPK, SET, ITGAM, WDR83, TAF1B, BATF2, FHIT, PSMD14, UBL3, OAT, OXCT2, MPPE1, DMRT1, AMD1, TBC1D9B, BOK, SDHC, SLC12A8, RPA2, USP9X, DDX49, DPYS, RTF1, CARD9,
PER2, TRIM27, GNAQ, HDAC10, EEF1D, GRM5, ITPK1, ZNF626, LEPROT, CDC5L, POLR2G, TRPC7, RAB19, CHD9, ARF1, SRRM2, RPS27A, MMP21, ISCU, ZNF556, SSRP1, SLC7A2
